# immunoglobulin binding

Organism: Homo sapiens
Source: Gene Ontology annotations
Aspect: molecular function
Evidence codes: IDA direct assay; IEA electronic annotation; IPI physical interaction

Binding to an immunoglobulin.

Genes annotated directly (5):
- CD4 (CD4 molecule): enables, IEA
- GRIA1 (glutamate ionotropic receptor AMPA type subunit 1): enables, IEA
- HRG (histidine rich glycoprotein): enables, IDA PMID:10514432
- MS4A1 (membrane spanning 4-domains A1): enables, IDA PMID:18474602
- VWF (von Willebrand factor): enables, IDA PMID:3121636

Complexes and other annotated entities (1):
- Complement component C1q complex: enables, IPI PMID:29449492

Further genes annotated to more specific terms (23):
AMBP C1QA C1QB C1QC CD22 FCAR FCER1A FCER1G FCER2 FCGR1A FCGR1BP FCGR2A FCGR2B FCGR2C FCGRT FCMR JCHAIN LGALS3 LILRA2 MS4A2 PIGR PIP UMOD

Identifier: GO:0019865
Parent terms: is a protein-containing complex binding
Child terms with annotated genes: polymeric immunoglobulin binding (2); IgM binding (6); IgA binding (3); IgE binding (5); IgG binding (12)
